Antigen activates B Cell Receptor (BCR) leading to generation of second messengers
Homo sapiens, miEAA, miRPathDB Reactome mature

microRNAs (2):
hsa-miR-466, hsa-miR-4643
